# BARHL2 (BarH like homeobox 2)

Organism: Homo sapiens
Source: ChEA3 tissue library, hematopoietic
Content: genes co-expressed with the factor in samples of this tissue

Co-expressed genes (300):
OR7E35P, RP4-814D15.2, ZNF212, RP11-819M15.2, CFAP126, PNMA6A, MRPL4, RNF150, AJ239318.1, RP11-275O4.4, RP11-178H8.3, RP11-424E7.6, DUX4L21, AC074375.1, AC004866.3, AC009477.7, SLC7A15P, RP1-53C18.3, RP11-1042B17.4, RP11-747H12.1, AC007312.3, SSTR5, IL18, NPVF, RP11-289K10.1,
LRGUK, AC002075.3, RP11-521A24.1, ATP6V1G3, OR8F1P, GAREM1, SSU72P1, OR4C49P, RBMS2, RMDN3, USP9YP23, AP1S2P1, IFNA17, RNF11P2, MARK2P6, GJA10, LA16C-349E11.1, RP11-15J23.1, RP11-457P14.6, FAM166AP7, ACSS3, DNAJC5G, DAP3P2, RP11-34H11.6, RP11-375N9.2,
DEFA5, SAMD10, RP11-98P2.1, COX7B2, KRTAP12-3, RP11-1H8.4, LRRC37BP1, CYCSP22, RBBP8NL, AC139103.1, BRD1, CTC-471J1.10, RP11-348M3.6, SPANXN2, RP11-390F4.2, CCL20, ARL5AP2, OR2H5P, CBLN4, RP11-736K12.1, FXYD4, DPY19L3, NLRP4, OR2T5, MAS1L,
CHAT, RP11-349G13.2, TMPOP1, VHLL, GRIA3, RP11-72M10.5, ENTR1, C1QL1P1, OBI1, MLLT1, PPFIA2, RPSAP51, RP11-490P13.2, NEK3, RARRES2P6, RP11-738O11.9, RP11-87O11.1, PRKAA2, RP11-179H18.8, TLE6, OR4D7P, RBMXL1, CDY5P, CDY9P, RP11-212P7.1,
SLC20A1P3, BMS1P8, AC073610.5, UHMK1, RP11-241M13.2, AC136616.1, HMGN1P6, RP11-554D14.4, AC110754.3, RP11-113D6.3, RP11-333A23.2, RPL23AP31, ASCL4, FRAT1, CCDC74BP1, ACTR3P2, CFHR5, SOCS5P1, FBXL15, NICOL1, TPMTP4, RP3-419C19.3, DSCAML1, MMP10, OR10Y1P,
ZBTB8B, RP11-641C17.4, DLEU1, RP11-136I13.1, AC007742.3, ELOCP26, SH3GL2, RTP3, IL2, GFM1, FOXD4L6, TMA16, CALHM5, RP11-182E14.1, TXLNG, RNF114, MTATP6P18, EPS8L3, ADK, FRAS1, ZIC4, RP11-794P6.2, PABPC1L2B, OR1X5P, UBE2K,
SNRPFP1, CBX1P3, SERPINA11, AC130360.7, CTD-2024I7.1, RP11-364B14.3, SHLD2, MTND4P28, HNRNPA1P13, GPR151, FAM221B, RP11-375A20.1, RECQL5, RP5-890O15.3, RP11-395C17.1, NAP1L1P3, NPTN, TPTE2P1, CTC-325H20.7, TGFB1I1, AC007562.1, NBPF7P, NKX6-2, BCAR1, TLCD2,
ANKRD33, UPP2, AC005786.3, LDLRAD2, PLCD3, CTD-2015H6.2, RP11-41L14.1, OR4K16P, MTCYBP24, GSTM3P2, RP1-188K17.2, GRIA1, PGAP1, NUTM2HP, TMEM50B, ACOX2, VDAC1P8, CBX1, DNAH9, XYLB, USP17L14P, SLC6A5, ASB4, KCTD8, OR52A1,
RP11-55C6.1, CP, LCNL1, MTND2P8, ACTBP12, RPL21P103, MYOT, PCDHB16, SPDYE19P, RPL23AP38, C4orf17, VDAC1P5, PDP2, RP11-307O1.1, RP11-382D8.3, RP4-791K14.2, SRP72P1, CTB-78O21.1, KRABD5P1, GSTT1, HINFP, RP11-12M9.3, RP3-340B19.5, DCAKD, PPP1R11P1,
RRBP1, CDH13, RNF34, EFCAB3, PPFIA1, RP11-419M24.4, ATAD1, DUX4L20, DUX4L22, DUX4L23, DUX4L24, MCRIP1, MID1, RP11-351I21.6, CTD-2037K23.1, MRPS17P1, OR4A14P, AP2A2, KCNMB3, SEMA4A, ABCC4, KRT71, CCDC181, HMGB1P25, AZGP1P1,
GGA1, USP44, MAP7D2, OACYLP, PACRGL, SUPV3L1, DDIAS, TUBB8P9, COMMD3, ATPAF2, DNM1L, NFIX, FNDC11, PDE11A, ZNF559-ZNF177, NNAT, FOLR1, RCCD1, MTCO3P43, BRCC3, CLCA2, EEF1A1P4, ANKRD23, RAB1B, LCE2B,
FAM86GP, CTB-60B18.23, RP11-553L6.3, H2AZP6, CREG2, AC069542.1, KRT8P14, NUP160, CUL4A, KLHL40, RP11-486B10.4, ST3GAL1P1, RP11-574F21.3, GPR149, CYB5A, HHAT, AP4S1, FKBP2, RP11-91K8.4, EMC8, CPNE3, RP1-159A19.3, APOL4, RAC1, RP11-301A5.2
